Multiple sulfatase deficiency
Homo sapiens, Orphanet rare diseases and associated genes

A rare lysosomal disease characterized by a clinical phenotype that combines the features of different sulfatase deficiencies (whether lysosomal or not). Clinical manifestations can include developmental delay, progressive neurologic deterioration, hydrocephalus, hypotonia, coarse facial features, retinopathy, skeletal anomalies, hepatomegaly and ichthyosis to a variable degree. Multiple sulfatase deficiency (MSD) comprises severe to attenuated forms historically classified as neonatal (most severe form), infantile (most common form) or juvenile (rarest form).

Identifier: ORPHA:585
Parent terms: is a Developmental anomaly of metabolic origin; is a Sphingolipidosis; is a Autosomal ichthyosis syndrome with fatal disease course; is a Neurometabolic disease; is a Sphingolipidosis with epilepsy; is a Metabolic disease with cataract; is a Lysosomal storage disease with skeletal involvement

Associated genes (1):
- SUMF1 (sulfatase modifying factor 1): disease-causing germline mutation(s), PMID:17657823
